Organism: Bos taurus
Source: Gene Ontology annotations
Aspect: cellular component
Evidence codes: IBA biological aspect of ancestor; IDA direct assay; IEA electronic annotation; ISS sequence or structural similarity

Genes annotated directly (13):
- AAK1 (AP2 associated kinase 1): located in, ISS
- CLVS1 (clavesin 1): is active in, IBA | located in, IEA
- CLVS2 (clavesin 2): is active in, IBA | located in, IEA
- DNAJC6 (DnaJ heat shock protein family (Hsp40) member C6): located in, IDA PMID:20826345; IDA PMID:31962345; IEA
- DNM2 (dynamin 2): located in, ISS; IEA
- FCHO2 (FCH and mu domain containing endocytic adaptor 2): is active in, IBA | located in, IEA
- GPR107 (G protein-coupled receptor 107): is active in, IBA
- HAX1 (HCLS1 associated protein X-1): is active in, IBA
- LMBRD1 (LMBR1 domain containing 1): located in, ISS; IEA
- RAB5A (RAB5A, member RAS oncogene family): located in, IDA PMID:8987743
- SNX3 (sorting nexin 3): located in, ISS
- SYP (synaptophysin): located in, IDA PMID:8987743
- SYT1 (synaptotagmin 1): located in, IDA PMID:8987743

Genes annotated directly: located in, IEA (39):
ABCB4, ADAM10, AP1G1, ASTN2, BTBD8, CLINT1, CPNE6, DENND1A, DENND1B, DENND1C, DVL1, DVL2, EPS15, FOLR1, GAK, GGA2, HEATR5B, HIP1R, LOC529992, MYO6, NUMB, OCRL, PHETA1, PHETA2, PICALM,
PIK3C2A, RAB35, RNF216, SH3BP4, SLC2A4, SNAP91, TBC1D24, TNK2, VAMP3, VPS11, VPS16, VPS33A, VPS33B, VPS41

Further genes annotated to more specific terms (62):
ATP6V1F, AP1S2, ATP6V1D, SPG21, RAB8A, ATP6V0C, IGF2R, NECAP1, AP3B2, CLRN1, CLTC, ATP6V1A, TBC1D5, UNC13D, ATP6AP1, SYNRG, VWF, ATP6V1H, SLC18A3, F6RJ01, RAB8B, ATP6V0B, ATP6V0A1, AP2M1, RAB13,
AP2A2, ATP6V0D1, AP1S1, AP2B1, ATP6V0E2, STON1, ATP6V1G2, ADCY8, AP2S1, ATP6AP2, AP3B1, EPN1, ATP6V1C1, AP1M2, ATP6V1E1, F1MHU6, SLC30A3, REEP6, E1B705, ATP6V1B2, INPP5F, ENTHD1, AP1S3, CLTB, TYRP1,
CTLA4, AP1M1, GOPC, DBNL, TMED10, NECAP2, RNASEK, CLTA, AP4B1, AP1G2, CLBA1, ATP7A

GO term: clathrin-coated vesicle
A vesicle with a coat formed of clathrin connected to the membrane via one of the clathrin adaptor complexes.
Identifier: GO:0030136
Parent terms: is a coated vesicle
Child terms with annotated genes: trans-Golgi network transport vesicle (27); clathrin-coated vesicle membrane (51); Weibel-Palade body (2); clathrin-coated endocytic vesicle (14); clathrin-sculpted vesicle (1)
